Organism: Mus musculus
Source: Enrichr library MGI Mammalian Phenotype 2017
Set type: genes associated with a phenotype

Genes (16):
Acadvl, Anxa1, Brd2, Ppard, Lpl, Ncor1, Fgf21, Enpp1, Npr3, Ncoa3, Lepr, Pgf, Bco2, Arid5b, Spart, Gnas

Gene set: MP:0000003 abnormal adipose tissue morphology
